# GO0060687 regulation of branching involved in prostate gland morphogenesis

Organism: Mus musculus
Source: miEAA, miRWalk GO mature

microRNAs (7):
- mmu-miR-7b-5p
- mmu-miR-758-3p
- mmu-miR-181a-5p
- mmu-miR-17-5p
- mmu-miR-106b-5p
- mmu-miR-9-5p
- mmu-miR-20a-5p
